# Dendritic cell, Lung

Organism: Homo sapiens
Source: CellMarker 2.0
Tissue: Lung
Condition: normal

Marker genes (23):
- CLEC4C (C-type lectin domain family 4 member C): reported as CD303; experiment (PMID 19328670, 28783692)
- IRF7 (interferon regulatory factor 7): experiment (PMID 34330889)
- LAMP3 (lysosome associated membrane protein 3): experiment (PMID 34603282)
- THBD (thrombomodulin): reported as CD141; experiment (PMID 19328670, 28783692)
- Cd209a: experiment (PMID 35213222)
- CD1C (CD1c molecule): experiment (PMID 33879239)
- FCER1G (Fc epsilon receptor Ig): experiment (PMID 34127431)
- TNFRSF9 (TNF receptor superfamily member 9): reported as CD137; experiment (PMID 34330889)
- PCD1: experiment (PMID 28031342)
- IL3RA (interleukin 3 receptor subunit alpha): experiment (PMID 34330889)
- MHC Class II: experiment (PMID 10764333)
- HLADR/DQ/DP: experiment (PMID 31860339)
- CD209 (CD209 molecule): experiment (PMID 23994500)
- PFLT3: experiment (PMID 28031342)
- ITGAX (integrin subunit alpha X): experiment (PMID 23994500)
- HLA-DRA (major histocompatibility complex, class II, DR alpha): experiment (PMID 34330889)
- CD74 (CD74 molecule): experiment (PMID 34330889)
- CCL20 (C-C motif chemokine ligand 20): experiment (PMID 34603282)
- CD1A (CD1a molecule): experiment (PMID 10764333)
- CCR6 (C-C motif chemokine receptor 6): experiment (PMID 28031342)
- TYROBP (transmembrane immune signaling adaptor TYROBP): experiment (PMID 34127431)
- CD83 (CD83 molecule): experiment (PMID 19328670, 20420706, 23994500, 31860339)
- PCX3CR1: experiment (PMID 28031342)

Cell Ontology: CL:0000451
Papers: Dendritic cells and macrophages in lung allografts: A role in chronic rejection?. American journal of respiratory and critical care medicine 2000 (PMID 10764333) | Expression of blood dendritic cell antigens (BDCAs) by CD1a+ human pulmonary cells. Respiratory medicine 2009 (PMID 19328670) | Cigarette smoke promotes dendritic cell accumulation in COPD; a Lung Tissue Research Consortium study. Respiratory research 2010 (PMID 20420706) | Influence of organophosphate poisoning on human dendritic cells. Chemico-biological interactions 2013 (PMID 23994500) | Transcriptional Classification and Functional Characterization of Human Airway Macrophage and Dendritic Cell Subsets. Journal of immunology (Baltimore, Md. : 1950) 2016 (PMID 28031342) | Human lymphoid organ dendritic cell identity is predominantly dictated by ontogeny, not tissue microenvironment. Science immunology 2017 (PMID 28783692) | A Human Lung Challenge Model to Evaluate the Safety and Immunogenicity of PPD and Live Bacillus Calmette-Guérin. American journal of respiratory and critical care medicine 2019 (PMID 31860339) | IFN-γ and TNF-α drive a CXCL10+ CCL2+ macrophage phenotype expanded in severe COVID-24 lungs and inflammatory diseases with tissue inflammation. Genome medicine 2021 (PMID 33879239)
